KLF14 (KLF transcription factor 14)
Homo sapiens, ChEA3 tissue library, brain

Content: genes co-expressed with the factor in samples of this tissue

Co-expressed genes (300):
NKX2-6 IGHV3-79 RP11-26C10.1 RP11-528M18.3 FMO10P RP11-158I3.1 AGRP RP1-305G21.1 GJE1 VDAC1P13 RP3-422G23.3 MAPKAPK5P1 LPAR4 RP11-108B14.4 NOX1 NUTM1 SDR9C7 VN1R6P AC096921.2 PPIAP15 ATP5MGP6 PHB1P10 OR1A2 COX7B2 HTR1F
KRT18P11 RP13-210D15.8 AC103563.6 RP11-730A19.9 ANAPC10P1 ECM1P1 RP11-383F6.1 PTPN2P1 BTBD9 POU4F1 ABCB10P3 RP11-753E22.3 CYB561A3 SP140 DNAJB8 PDZD9 RP1-180M12.1 CTD-2228K2.1 RPS4XP21 PRDM6 PPIAL4D APCDD1 RPL23AP20 GJD3 SINHCAFP3
IL4R RP4-614C10.1 IFNL3P1 CAVIN1 FAM204CP RP6-24A23.6 POU5F2 RP11-242D8.3 RP11-401N16.2 NF1P7 CNMD AC006355.3 RPL21P136 THBS1 TPMTP2 ONECUT2 ZNF778 EEF1E1P1 MTCO1P48 MYO1C CFHR5 KRT80 SPIC FOXD4L5 TERT
OR4A1P TBC1D4 RP11-646J21.7 CXCL12 GAS1 MYOF RP11-96J15.1 KRT8P51 CTD-2501B8.5 RARRES1 RP11-532F6.2 MCIDAS LOXL3 PLA2G1B MYL9 ST13P19 FRAS1 RPS13P2 KRTAP2-3 RPL35AP19 CDKN2A GREM1 TXNRD1 BNIP3P24 FLNA
RP11-591L14.1 PYGL TRIM53BP CHRNA6 BOD1L1 GPRC5A RPL7L1P8 TAGLN2 AREG OR10A3 PEX11G POTEM KB-1269D1.8 EPX IGSF23 CLDN14 SFN GOLGA6C BCAR1P2 PLEKHG4 NKX2-4 DBIL5P FAM209B RPL21P123 SIRT1
RP11-272L13.2 MAP2K4P1 RHOD MMRN1 GLYATL3 PRYP3 RP11-463H24.1 POU6F2 KRT8P18 MTFR1 BCAR1P1 PRAME RP3-468K18.6 KRT7 RAB41 USP17L5 USP17L12 RPL27AP8 C19orf33 MYH9 CPA3 RP11-526K21.2 USP17L27 USP17L28 USP17L29
USP17L30 RPSAP31 LAMB3 RP4-562J12.1 RP11-613M5.1 IAPP NKX2-8 PFN1 JPH2 ADH7 WDR1 OSMR CCDC68 RTL3 VANGL1 RP11-34P1.4 LONRF3 TRAPPC13P1 RPL21P43 SGK3 COL12A1 SBNO2 SOCS5P4 NOL3 C5
MYOCD RP11-365D23.2 ITGA11 TLN1 EXT1 BHLHA15 GATA6 ACTN1 PLP2 SEMA4F ACTN4 ONECUT3 PKP3 MLNR RP11-253M7.3 RP11-30B1.1 RHOQP2 SHC1 NQO1 AC009494.3 BNC2 MTCO3P9 RPL7P49 SERINC2 USP9YP14
SNTB1 ADAMTS5 PXDN MST1R FSTL1 KLF3P1 ETS1 IL22RA2 RP4-756H11.5 TXNDC5 P4HB ITGB1 RP11-5P18.10 NIBAN2 SLC4A2 GAPDHP24 SPMAP2L RPL31P35 ICAM1 TPM4 PTP4A1 FLNB COL5A1 CTAGE8 SNCA
MARVELD1 MYEOV BRDTP1 PIEZO1 RP11-471B18.1 TRMT44 COL5A2 SLC1A5 RP11-613F7.1 PYCR1 PHB1P9 RP11-302F12.2 QSOX1 ITPR3 RP11-4M23.4 MT1B FBLN2 RP11-543P15.1 RRBP1 KGD4 HDGF KRT81 RPL35AP33 KRT17 MTCO1P47
CTB-95D12.1 POLDIP2 TWIST1 CALR TNFRSF12A RP11-152F13.10 C1orf116 ATAD3C RECK ARPC5 KLHL14 MISP TRIM49 SACK1H FAM117B LGR4 CPA4 MICD LAMP1 TMOD3 SECTM1 SEC23A RP11-270F18.2 NNMT C11orf86
TMEM238 FRMD6 SERPINH1 HMGA1P5 RPS4XP8 ERLIN2 ZBTB39 ADAT3 FLNC ABCC6P2 RPL8 GJB3 C5orf46 RP11-526D8.7 COL4A2 TMEM117 AC116050.1 S100A11 YTHDF3 COL4A6 S100A3 COL1A1 TM4SF1 VCL CPB2
